GO term: absorption of UV light
Species: Gallus gallus
Database: Gene Ontology annotations
Description: The reception of a (UV light) photon by a cell, UV light being defined as having a wavelength within the range 13.6-400 nm.
Identifier: GO:0016039
Parent terms: is a light absorption
Aspect: biological process
Evidence codes: IDA direct assay

Genes annotated directly (2):
- OPN1LW (opsin 1 (cone pigments), long-wave-sensitive (color blindness, protan)): involved in, IDA PMID:11545071
- OPN5 (opsin 5): involved in, IDA (has output all-trans-retinal) PMID:21135214; IDA PMID:22348098
